# PMC8408228-41598 2021 96870 MOESM5 ESM.xlsx-CPSS2 0 - T1 down-Gene Symbol

Organism: Homo sapiens
Source: Enrichr library Rummagene signatures
Set type: gene sets mined from supplementary tables of open-access papers
Resource: https://rummagene.com/

Labelled down (137):
- ZMYND11 (zinc finger MYND-type containing 11)
- CCDC3 (coiled-coil domain containing 3)
- F13A1 (coagulation factor XIII A chain)
- ELAVL4 (ELAV like RNA binding protein 4)
- LDLRAD3 (low density lipoprotein receptor class A domain containing 3)
- SNX27 (sorting nexin 27)
- PDIA3 (protein disulfide isomerase family A member 3)
- KBTBD8 (kelch repeat and BTB domain containing 8)
- HECA (HECA ribonucleoprotein granule regulator)
- MARF1 (meiosis regulator and mRNA stability factor 1)
- CAPZA1 (capping actin protein of muscle Z-line subunit alpha 1)
- CRELD2 (CRELD disulfide isomerase 2)
- IGF2BP3 (insulin like growth factor 2 mRNA binding protein 3)
- PMP22 (peripheral myelin protein 22)
- SUZ12 (SUZ12 polycomb repressive complex 2 subunit)
- CAMTA1 (calmodulin binding transcription activator 1)
- TP63 (tumor protein p63)
- GOLT1B (golgi transport 1B)
- ANK2 (ankyrin 2)
- KMT2A (lysine methyltransferase 2A)
- QDPR (quinoid dihydropteridine reductase)
- CELF1 (CUGBP Elav-like family member 1)
- FLRT2 (fibronectin leucine rich transmembrane protein 2)
- AMOTL2 (angiomotin like 2)
- PTBP1 (polypyrimidine tract binding protein 1)
- TWF1 (twinfilin actin binding protein 1)
- EDEM1 (ER degradation enhancing alpha-mannosidase like protein 1)
- ATXN1L (ataxin 1 like)
- CDK17 (cyclin dependent kinase 17)
- TBC1D14 (TBC1 domain family member 14)
- HNRNPK (heterogeneous nuclear ribonucleoprotein K)
- GABARAPL2 (GABA type A receptor associated protein like 2)
- NAA15 (N-alpha-acetyltransferase 15, NatA auxiliary subunit)
- PSD3 (pleckstrin and Sec7 domain containing 3)
- ITGB6 (integrin subunit beta 6)
- SEL1L (SEL1L adaptor subunit of SYVN1 ubiquitin ligase)
- MAGI1 (membrane associated guanylate kinase, WW and PDZ domain containing 1)
- CNOT9 (CCR4-NOT transcription complex subunit 9)
- CILK1 (ciliogenesis associated kinase 1)
- TERF1 (telomeric repeat binding factor 1)
- TRA2B (transformer 2 beta homolog)
- RICTOR (RPTOR independent companion of MTOR complex 2)
- SLC9A6 (solute carrier family 9 member A6)
- MAP3K2 (mitogen-activated protein kinase kinase kinase 2)
- PHF19 (PHD finger protein 19)
- PPP1R18 (protein phosphatase 1 regulatory subunit 18)
- ELMOD1 (ELMO domain containing 1)
- SRXN1 (sulfiredoxin 1)
- PCMT1 (protein-L-isoaspartate (D-aspartate) O-methyltransferase)
- USP37 (ubiquitin specific peptidase 37)
- NRP1 (neuropilin 1)
- TEX2 (testis expressed 2)
- CAVIN1 (caveolae associated protein 1)
- EYA3 (EYA transcriptional coactivator and phosphatase 3)
- CHN2 (chimerin 2)
- OSMR (oncostatin M receptor)
- SNX2 (sorting nexin 2)
- NUS1 (NUS1 dehydrodolichyl diphosphate synthase subunit)
- TBL1XR1 (TBL1X/Y related 1)
- PAN3 (poly(A) specific ribonuclease subunit PAN3)
- PTPRG (protein tyrosine phosphatase receptor type G)
- RAPGEF2 (Rap guanine nucleotide exchange factor 2)
- CNP (2',3'-cyclic nucleotide 3' phosphodiesterase)
- CDK13 (cyclin dependent kinase 13)
- ANKRD13C (ankyrin repeat domain 13C)
- ZNF423 (zinc finger protein 423)
- EEF2K (eukaryotic elongation factor 2 kinase)
- HOXA5 (homeobox A5)
- LEPROTL1 (leptin receptor overlapping transcript like 1)
- CCDC47 (coiled-coil domain containing 47)
- NR2C2 (nuclear receptor subfamily 2 group C member 2)
- YTHDF3 (YTH N6-methyladenosine RNA binding protein F3)
- ZC3H12B (zinc finger CCCH-type containing 12B)
- HP1BP3 (heterochromatin protein 1 binding protein 3)
- FAM174A (family with sequence similarity 174 member A)
- CCNJ (cyclin J)
- MTCH2 (mitochondrial carrier 2)
- MEGF9 (multiple EGF like domains 9)
- EIF4G2 (eukaryotic translation initiation factor 4 gamma 2)
- FAM110C (family with sequence similarity 110 member C)
- MBD4 (methyl-CpG binding domain 4, DNA glycosylase)
- COPS8 (COP9 signalosome subunit 8)
- CRBN (cereblon)
- NEDD4L (NEDD4 like E3 ubiquitin protein ligase)
- CREBL2 (cAMP responsive element binding protein like 2)
- ACSL3 (acyl-CoA synthetase long chain family member 3)
- KSR1 (kinase suppressor of ras 1)
- EPHA3 (EPH receptor A3)
- ARL5A (ARF like GTPase 5A)
- TJP1 (tight junction protein 1)
- TULP4 (TUB like protein 4)
- ZBTB18 (zinc finger and BTB domain containing 18)
- NHLRC2 (NHL repeat containing 2)
- DPY19L1 (dpy-19 like C-mannosyltransferase 1)
- DHX40 (DEAH-box helicase 40)
- TM9SF2 (transmembrane 9 superfamily member 2)
- PBX1 (PBX homeobox 1)
- LRIG2 (leucine rich repeats and immunoglobulin like domains 2)
- SLF2 (SMC5/6 complex localization factor 2)
- HOXA9 (homeobox A9)
- VAMP5 (vesicle associated membrane protein 5)
- EPC2 (enhancer of polycomb 2)
- TNFRSF21 (TNF receptor superfamily member 21)
- SKIL (SKI like proto-oncogene)
- GNA13 (G protein subunit alpha 13)
- ATP2B1 (ATPase plasma membrane Ca2+ transporting 1)
- IGDCC4 (immunoglobulin superfamily DCC subclass member 4)
- LUC7L3 (LUC7 like 3 pre-mRNA splicing factor)
- SMG1 (SMG1 nonsense mediated mRNA decay associated PI3K related kinase)
- CBL (Cbl proto-oncogene)
- LRIG3 (leucine rich repeats and immunoglobulin like domains 3)
- EEA1 (early endosome antigen 1)
- KIAA1549 (KIAA1549)
- TSHZ3 (teashirt zinc finger homeobox 3)
- MORF4L2 (mortality factor 4 like 2)
- SNAP25 (synaptosome associated protein 25)
- SMNDC1 (survival motor neuron domain containing 1)
- PHACTR3 (phosphatase and actin regulator 3)
- ITGA6 (integrin subunit alpha 6)
- SUCO (SUN domain containing ossification factor)
- NXPH1 (neurexophilin 1)
- COPS4 (COP9 signalosome subunit 4)
- ZDHHC21 (zDHHC palmitoyltransferase 21)
- RCC2 (regulator of chromosome condensation 2)
- MYO18A (myosin XVIIIA)
- HOXB7 (homeobox B7)
- GATA6 (GATA binding protein 6)
- TTLL7 (tubulin tyrosine ligase like 7)
- NTN4 (netrin 4)
- FHIP2A (FHF complex subunit HOOK interacting protein 2A)
- RHEB (Ras homolog, mTORC1 binding)
- PACRGL (parkin coregulated like)
- TM9SF3 (transmembrane 9 superfamily member 3)
- PHEX (phosphate regulating endopeptidase X-linked)
- PENK (proenkephalin)
- DNAJC27 (DnaJ heat shock protein family (Hsp40) member C27)
- HPS5 (HPS5 biogenesis of lysosomal organelles complex 2 subunit 2)

Study: PMC8408228
